ZSCAN12 (zinc finger and SCAN domain containing 12)
Homo sapiens, ChEA3 tissue library, heart

Content: genes co-expressed with the factor in samples of this tissue

Co-expressed genes (300):
ZNF627, SMARCAD1, ZNF614, ZNF737, ZMYM4, ZFP62, ZNF551, ARID2, ZNF606, MBTD1, ZNF286A, TOPBP1, LRP6, WDR35, ZIK1, ZNF214, CCDC138, ZBTB34, REST, DNA2, CKAP5, MIS18BP1, NUP155, BRIP1, ANGEL2,
CCNT2, EIF4B, ZGRF1, ZNF138, SUV39H2, INTS2, ZNF644, ZNF28, MSH6, MEX3C, SELENOI, TNKS, ZNF43, MPHOSPH9, TP53BP1, ZNF254, MIER3, ZNF678, ZSCAN29, RLF, E2F5, SCML2, ZNF776, ZNF107, NUP205,
WDR19, ZNF681, GSTCD, PRR14L, CHD8, ICE2, RBM12, TCF20, XRCC5, QSER1, ZNF124, LGR4, ZNF443, MSH2, DCLRE1A, NDC1, SLX4IP, CDK14, ZFYVE9, SF3B1, MIB1, ADGRL2, NUP153, ZNF660, ICE1,
NUP160, CCDC14, ZMYM1, NSD3, ERCC6L2, AASDH, GEN1, PANK3, MAGI3, ZDBF2, ZNF850, APAF1, ESCO1, IREB2, FUBP1, HAUS6, ZNF623, TET1, NUDT21, ZNF708, U2SURP, KDM6A, SMAD5, CEP162, BMPR1A,
ZNF480, ZNF749, CDC7, CPSF6, FLVCR1, TTC17, TBC1D31, NUP58, KLHL23, LIN54, TTI1, ZNF426, ZNF518B, PRKDC, PIK3C3, THAP12, MCM8, WAPL, C4orf46, SPATA7, MAPK8, TRMT11, SETD2, RFX3, ZNF195,
TMPO, ZNF268, ETNK1, PDS5B, ZFP82, POLA1, N4BP2, RBBP8, MIS12, TPR, POLD3, PPP4R3A, NRIP1, USP6NL, TIA1, ZNF33B, KIAA1143, ZBTB33, ZNF33A, SMC3, KDM1A, DYNC2H1, PWWP2A, IPO9, TCF12,
USP1, ZBTB24, NCBP1, ZNF451, VEZT, SIKE1, LARS1, XRCC2, STRBP, ZNF334, ZSCAN9, ZNF616, ATF2, CENPC, ARL5B, HELLS, FZD3, TPP2, ZNF92, PPAT, POGK, PHF6, ZNF141, PMS1, HACE1,
ZNF134, SACM1L, RALGPS2, SMAD2, ANAPC1, ZNF184, SPIN1, TLK2, GMPS, S100PBP, YEATS2, FBXO5, RBL1, ZNF329, ZBTB6, NUP50, H1-3, CLCN5, ERI2, ZRANB3, KIF18A, ZNF594, KIF15, ZNF625, RBBP4,
BAZ1B, DENND11, UTP20, ZNF35, ARHGAP42, ZNF792, ZNF730, VMA21, RANBP2, ZNF146, SUDS3, FANCB, ZNF85, ZNF207, WDR75, CPSF3, WNK3, MEIS1, SENP5, JMJD1C, LPIN2, RP11-255H23.2, NIPBL, ARHGAP32, BTAF1,
TTF2, DHX9, DYRK2, GPATCH2, RAD54B, BAG4, DHX57, CCDC77, ZNF780A, SLC5A3, KIAA1958, EDRF1, ZW10, ZNF519, HNRNPR, PIK3R4, RBM26, LIFR, KCTD3, ZNF12, FANCI, CEP57, DENND4C, FAM169A, POLR2B,
FAM135A, AMER1, TNKS2, EML4, CHD6, ZNF510, ADAM22, XPO1, ATF7IP, KIAA0753, ARHGAP19, WDCP, TXNDC16, HS2ST1, MTF2, CRNKL1, ZNF714, RAPGEF6, SETDB1, RBAK, CCDC88A, PALS2, PLK4, MLH3, PALS1,
THOC1, POMK, ASPM, NCAPG, ZNF84, GXYLT1, ZNF608, TOP2A, RNGTT, NCBP3, FANCD2, KLHL15, CCNJ, RNF138, FIGNL1, RPGRIP1L, SIN3A, DDX52, STIL, ZNF836, CSE1L, DDHD1, DICER1, TBC1D32, LMBR1
